LINC02671
Homo sapiens, Enrichr library lncHUB lncRNA Co-Expression

Set type: genes whose expression correlates most with the named gene across public RNA-seq samples
Resource: https://amp.pharm.mssm.edu/lnchub/

Genes (100):
PLGLB2, AGMO, CYP4V2, PLGLB1, NR1H4, SLC22A1, DEPDC7, GLYAT, CYB5A, MAGEB18, DEFB113, F9, OR5AK2, RGN, MBL2, FMO4, KHK, BHMT2, RDH16, FTCD, A1CF, ACOT12, DAO, DMGDH, ETFDH,
MTARC2, RESP18, C8A, CYP2C8, DEFB114, GLYATL1, TTC36, LPA, GSTA5, GSTA2, CYP4A22, NSUN6, PANK1, PLG, CPN2, PIPOX, SLC17A2, ACMSD, CRADD, APOF, KLKB1, MIP, HAO2, CGREF1, BPHL,
SEPSECS, PROZ, MAT1A, RIDA, ARID3C, ASPDH, ADH4, ACADM, PRODH2, GYS2, GOLGA6B, SLC2A2, THNSL1, AFM, CMBL, EHHADH, PBLD, ADH6, SLC25A42, SULT2A1, ACBD4, HAAO, UPB1, NPHP3-ACAD11, AIG1,
ACAD11, GSTA1, ACSM5, BHMT, UGT2B7, AGXT2, AKR1D1, CYP4A11, PON1, SLC27A5, CIDEB, HAO1, DPYS, SLC25A47, UROC1, ABCC6, SARDH, C6, AOX1, F11, BKGD, CYP8B1, SLC10A1, CYP4F2, ACSM2B
